# SPINK1

Organism: Homo sapiens
Source: Harmonizome dataset MSigDB Cancer Gene Co-expression Modules
Set type: co-expressed gene
Association: gene-gene associations by co-expression of genes across collections of microarray samples
Measurement: gene expression by microarray or RNA-seq

serine peptidase inhibitor, Kazal type 1. The protein encoded by this gene is a trypsin inhibitor, which is secreted from pancreatic acinar cells into pancreatic juice. It is thought to function in the prevention of trypsin-catalyzed premature activation of zymogens within the pancreas and the pancreatic duct. Mutations in this gene are associated with hereditary pancreatitis and tropical calcific pancreatitis. [provided by RefSeq, Oct 2008] (NCBI Entrez Gene Database, 6690)

Genes (27):
CEL, CELA2A, CELA3A, CELA3B, CFTR, CLPS, CPA1, CPA2, CPB1, CTRB1, CTRC, CTRL, CUZD1, GP2, PDIA2, PLA2G1B, PNLIP, PNLIPRP1, PNLIPRP2, PRSS1, PRSS2, PRSS3, PRSS3P2, REG1A, REG1B,
SERPINI2, SPINK1

Link: http://www.broadinstitute.org/gsea/msigdb/cards/GNF2_SPINK1
